sulfide:quinone oxidoreductase activity
Gallus gallus, Gene Ontology annotations

Catalysis of the reaction: H2S (hydrogen sulfide) + a quinone = S0 (sulfane sulfur) + a hydroquinone.

Identifier: GO:0070224
Synonyms: sulfide-quinone reductase activity; sulphide:quinone oxidoreductase activity
Parent terms: is a oxidoreductase activity, acting on a sulfur group of donors, quinone or similar compound as acceptor
Aspect: molecular function
Evidence codes: IBA biological aspect of ancestor; IEA electronic annotation

Genes annotated directly (1):
- SQOR (sulfide quinone oxidoreductase): enables, IBA; IEA
